Transcription factor: SMC3 (structural maintenance of chromosomes 3) (part 3 of 4)
Species: Homo sapiens
Database: TFLink, small- and large-scale evidence

Targets, continued:
NTS TCF23 HSCB CIMIP2C ISCA2 EGFR VEGFC DMTN STMN1 TM7SF2 RAB2A KRTAP10-12 THAP9 ITSN1 FOLR3 GATD3B AKR1A1 SRSF8 TLE5 HEPACAM2 PDK1 HHATL GAL3ST4 IKBKE GOLGA1
CAMLG HECW2 NCKAP5 CA13 TNFRSF12A TIPIN SQOR CYB561D2 TRIM7 PLOD1 ADIPOR1 CRAMP1 ERICH5 ZXDC XKRX DNAL1 SARM1 USP35 C19orf44 SATL1 ELOA2 MNT SHANK2 HES4 TAF15
WDR43 RNF126 TXLNA ZNF425 SCN11A TRBV9 INAVA C1orf174 RIPPLY2 JAK1 GVQW3 EBI3 CCSAP PRELID3A CST3 L1CAM ADAMTSL5 MYADML2 TRIM52 PMM1 GTF2H1 SAPCD1 FEM1C PGAP1 SDE2
HUS1B LIN52 DDX49 PRH1 STX12 C10orf143 EOMES DUSP29 THSD7A G3BP1 U2AF2 NDST3 PAK4 NPW GRB7 MRLN TMEM232 TMED9 NLRP12 DENND1C ZNF667 RAB7B GRM8 SCARB1 SSH3
MBLAC1 PLCXD3 TMEM151A ADAP2 ZFAND5 BLVRA ST3GAL3 DAO MARCKSL1 GPSM3 TAF1D USP20 SYNPO SIRPB1 JAKMIP2 DDR1 NAA30 ATP5MF EXO1 BAG1 EIF3K DCTN4 GPR180 AVEN TXNRD2
ITPKB TEX44 OR56A3 TATDN2 NFAM1 TBC1D17 OXCT1 SPRED3 MOGS PNMA8C SMUG1 CYP20A1 DYNLRB2 GPRC5B ZNF48 CD300LB LSM10 LEPR GABRA4 PLEKHH2 ETFA NFIX ITGB6 MFNG PTGES
CACYBP SRP72 PHYHD1 TEX38 ZDHHC2 GAS2L3 CYCS EP300 MARK1 FYB2 CST7 MRGPRE BST2 ANKRD28 PTGES3 RPL7 PROCA1 PDCD5 DEPDC7 DYNC1I2 MPZL1 TRIM15 UBE2F MYO19 EXT2
ZNF384 SYT17 RPS6 AP1M1 SLC16A10 PPTC7 UBE2N CCDC169 MGAT5B GRB14 SMAP1 RGS10 SLC39A8 MRPL2 PERM1 ZNF573 MZT2A TBX20 ZNF317 HLA-F AP2A1 PRMT8 CCL11 CR1L UBXN11
TRIM60 DNAJC11 GIMAP8 APOH IGLV3-21 FAM220A HNRNPH1 DSCAM PCMTD2 ZNF496 DENND1A FRMD4B KLHL29 LYRM7 SLITRK6 LRRC20 MAGEB6 KNCN PRR7 DAPK3 FSCN1 SPAST NPR3 TAF9 AGBL5
LOXL1 BBX RANBP9 ODF2 PCDH7 TONSL ATAD1 ISLR PRSS56 MTMR2 TMEM161B FOXN4 CIDEC NT5C SPON2 C1orf146 GATAD2A GALNT14 RASA2 CCDC97 PRCD HSPB2-C11orf52 CBR1 C4BPB CCL23
RNF217 BAK1 C9orf40 OMP PPP1R2 GCC2 KRT82 ASPHD2 NFIC BPNT2 LINC03041 MGAT4B PDCD10 FAABTP ARL14EPL MRPS18B MIS18A ATOSB LBH LIN7B PTGER1 GALNT13 IL34 TMEM67 DCN
LDB1 SNF8 FRAT1 DCTN3 CENPBD1P KCNB1 LIPA SSR4 MRGBP CAPZA1 SLC45A3 GAA PUSL1 KLF7 CRMP1 EED RPS8 SLC25A30 GPR37 DYNC2LI1 CP MAP7D2 ATP7A RINT1 KCTD10
METTL5 EVA1C ARMC12 MROH1 ZNF518B GALK1 CDKN2B ZNF620 HK1 CFAP70 IDNK POLR2C NR2E1 GRID1 ESRP1 CORO1A NEU3 SLC35F2 CNNM2 STING1 CDKL5 TTC38 RTTN WDR5B TRAM1
STAR SPINK4 TXLNB KRT16 IFI35 RBKS DIO2 XPO7 UBQLN4 TRPM7 C1orf216 ARL5B TRAC GABRG1 ADAM29 HOXC12 PRIM2 UACA ABCC8 TFPT BEND4 PGAP2 ZDHHC20 RHEX CACNA1G
GUCY2C DUSP8 PRR23B R3HDM2 ANKRD50 SINHCAF ADGRL3 FKBP14 TDRD10 RPA3 MVB12A FADD RPE FIBP MYO3B PAGE1 TTYH2 FAM184A TDRD3 VCF2 CHD5 ALOX12 MDH1B KPNA7 DIDO1
FAM184B SLC46A3 SPATA6L TTF2 HDAC3 FREM2 ZNF253 TNFRSF10A SLC19A2 SUN1 RIPK3 IFNAR2 SIGIRR GRPEL2 EVA1A ACHE BEND7 ALG13 TMC8 NEK9 MRPL4 ZNF197 PSCA NT5C1A FUCA1
FAHD1 NECAB2 KLC3 ADH5 EMC9 SRGN ATP7B TEKT4 CLCN1 AAMP NUP98 ZNF280D CELF2 KCNIP3 CCDC163 NDUFA9 NMNAT2 G6PD RESF1 TRIB3 MIER1 TTC39C BRAT1 ADGRD1 RFPL2
MPC1 CFAP97 SMAD1 RRP15 MKI67 IFRD2 HEG1 NOM1 HCAR1 CPOX ZNF615 ATCAY TENT4B APCDD1 VKORC1L1 ANO4 P3H2 F12 GDE1 HTR3C MPDZ CLNS1A PGM5 AJAP1 ZNF879
MAP4K3 CKAP5 SLC26A9 FSD1 ABHD8 FOXI2 RAP1A UGT2B10 OSBPL3 SORBS2 SUSD2 ALDOC CYTH1 TES MICALL2 NDUFS8 MITD1 ID2 BIN2 EBPL ZFX SLC22A5 CCL26 RFX2 FDFT1
RPL35A ZNF548 SCUBE2 ARSB CCDC91 ORMDL1 LTV1 MPPED1 NUDT16L1 TGFB2 FAM50A CTNNA3 CD72 CTPS1 LEAP2 ARMH1 C6orf118 MBTPS2 NR3C1 ZNF333 C12orf76 DDIAS SERTAD4 HROB NCOA5
PTX3 KIF18A SYSRN UGT3A2 SPTAN1 HADH MRPL20 TIAL1 AUP1 BTN3A2 GAS7 CA10 GARIN6 ERMARD GGT7 PIWIL2 VMP1 PASD1 HCST ARHGDIG QKI UBE2L6 ERLIN2 SNPH THAP1
MPND FBXL9P DDX51 PURG MACIR MIER2 PSMC5 ACKR2 CBLN4 OAF KRTAP12-1 MTUS1 RRN3 BIRC6 CLDN25 ZNF362 DNMT1 ACSL3 SERPINB11 S100A16 CEP112 ZNF512 CENPE VGF LHFPL4
TNFRSF13B UVRAG FHAD1 CAPSL C7orf57 CIMIP6 LRRC75B SUSD6 INTS8 DDX55 CFL2 USP37 MRPL3 MYH15 CSNK1D DNAJC18 POU2AF3 SDHC GPC3 RABL2A ZNF576 SLC43A1 COMMD3 RAB5B SUMO1
SLITRK2 LETMD1 NBPF12 TTC22 GPR137B GNL2 TNFSF11 RTEL1 ZNF577 FHOD1 LRRC30 LIMK2 SETD2 ICA1L WDR74 PTK2B PAFAH1B2 ANKDD1A FAM86B1 HLA-C ZBTB40 OXER1 AKT2 ATOH7 DUSP1
TRIM32 NDST4 DCAF15 STARD10 IPO11 UMAD1 ARSK GMPR2 SLC51A EFS PIK3CD PGBD3 CACNB1 AQP4 HAS1 EPHB6 ALCAM NOTCH2NLA SRRM5 ACRBP MBNL3 LDHD ITGAM NINL USP9X
ZNF200 BGN EFCC1 DSN1 MAFK PEMT LACTBL1 MBTPS1 TRAF1 EPHA1 USP18 CBLL1 TM9SF1 SMAD7 ZNF852 SPEM3 TNFSF10 NFATC3 CHD4 CCNC INTS3 BRINP2 ACOT9 GABRE SNCB
AGBL1 MNX1 SLC25A44 AGXT SHC4 SUPT5H SULF1 ZNF684 POLG2 KLHL42 ZNF500 ELP3 SPP1 GTF2IRD2 DMXL2 CCNT1 ABCB7 FAM177B RCOR3 CEP43 FGFBP2 STN1 LUZP6 IL1B SCARB2
CTDSPL ZBTB4 CEP350 ANKHD1 ZFP91-CNTF B3GALT5 KCNG3 NLGN4X TMEM184A HMG20B TRIM6 ZNF236 ZBTB1 IRF6 FLT4 DIAPH1 P2RX7 TEAD4 PTPN1 CERS2 AVPR1B SLF2 RBBP4 RABEP1 BFSP1
SPTB RALGAPB HMGB3 CKMT2 NDFIP1 FXN ANP32B RNF150 ZCCHC4 SPATA24 APOC3 IGHV1OR21-1 EVI5L ARHGEF28 ACACB KLHL6 TBC1D9 ENAH PGPEP1 GOLT1A MIGA2 MAD2L1BP ADD3 CASZ1 SPAG6
DGKE LRP11 NBL1 CA9 IQGAP3 LRCH1 IL20RB PLEKHH1 SMC2 IDE KPNA5 OTUD4 KCNS1 ZNF592 VPS25 HBQ1 PPP4R4 FXYD5 RPF1 NPFF SUN3 COPZ2 GSTP1 WFDC9 INTS1
TXNDC16 TECR NAP1L6P CLIC6 ZNF597 SVBP DPYSL5 CAMTA2 ME2 CCDC70 ASNS TAF11 STRADA ALG12 CCNG2 AKAP12 POMC DDB1 ODAD1 ZNF407 YWHAE KLHL20 S1PR1 LIPG NAIF1
MISFA RET ANKRD34C CDR2L BBOX1 HOXC6 LYAR OIP5 ZNF2 MRPS14 MUL1 TCF3 MYOCD ZZZ3 TEAD2 POU2F2 HAPLN3 ESYT2 GOLIM4 CNOT12 AKR1B1 COG8 SV2C ISLR2 ABCC1
COPS4 MED22 KLF10 PCGF1 LRRC28 DERL3 LYPD1 PIAS1 SNX8 FAM107A PCDHB8 LENG8 CLOCK DNAH17 ZNF621 TENM3 H1-2 IRX3 TSNAX-DISC1 TAF6 MTMR4 VGLL2 SPMAP2L MOCOS CDCA7L
QTRT1 MED27 TTLL7 PARP10 SPACA9 DNAAF19 CFAP20 AFG3L2 CCAR1 SLC25A16 SAXO6 SHROOM4 BLOC1S1 SOD1 BTBD9 MOB1A SLC37A1 DNAJB6 CERS1 GRXCR2 LIG1 RNF112 SAP130 CLEC17A RFC3
HOXB2 LCAT MAPK13 MRAP2 TTC29 HOXD10 CDH2 URGCP SPMIP8 RBM18 LARP7 PDP2 NRSN1 CLDN4 EPHA3 DLEU7 SEPTIN7 HCFC1R1 PARD6B DPF2 ARPP19 ABHD3 PGM2L1 TBL2 THYN1
PIK3R6 GLDC RCC2 PDPK1 CFAP276 KLC2 EIF3L SULT2A1 SDHAF1 C1orf122 HSPE1 MAS1 MYC NHSL2 MTRNR2L1 CDIN1 WDR45B GPR83 ECEL1 PIK3C2G RAB3A TAFAZZIN POMGNT1 CGAS ZC3H12D
FUZ MLLT1 DTD2 PDLIM7 DAB1 SF3B2 PLEKHA2 TMEM248 IGLV1-51 RPUSD4 NME1 TMEM52 MAP7D3 H3C15 BRWD3 NOP16 GKAP1 PRKCA BMPR1B IVD MAGEB1 PPM1F PRICKLE3 CES4A UBXN6
ADIG FGD6 ABAT FEM1A CHRD CHIT1 CLPSL2 PORCN OAS3 NUDT5 SNIP1 ATP11A SLC25A22 TTC1 APH1B IGLL1 RBM46 MRGPRX2 SACK1H TEX10 LDAF1 OR13J1 BHLHA9 GRK1 LRSAM1
NR4A3 ATP1A1 CALN1 CDH4 FBXO4 HAT1 GRPEL1 CMBL SPRR2A HSPB2 PLEKHG4B SAXO2 SNTB2 NMS TMED1 NABP1 POLR3A SATB1 NUDT21 NIPA2 SULT4A1 MIEF1 DNAJC25-GNG10 CTBP2 SYCN
CFAP54 LYSMD1 ST7L TMPRSS3 LDLRAD3 NRG3 IL13RA2 PSMB9 IQGAP2 ATRN FAN1 P4HTM PRSS46P FXYD3 EPHX2 TIMM8A TBCCD1 PKHD1 COX6A1 TIRAP STATH ARHGEF11 POLR2F ZNF428 TAF5L
POLD2 CREBBP MTUS2 ST8SIA4 KIAA0319 TMEM218 POLR3GL SNURF REV1 CHCHD4 BCL2L15 SSUH2 NMT1 SMARCA1 MGAM2 IL1RN CYP2S1 FAM229B SLC67A1 COX16 XPC TAF4B CD40 WDR17 ZNF559
SYN2 IRAK1BP1 NOX4 C20orf96 DIP2B ZNF485 SERPINB9 CUL4A DCBLD1 SRP14 HNRNPL SLC35C1 ZNF511-PRAP1 PITPNB NDUFS6 BROX LMTK3 BST1 BAG4 SUFU ZNF880 GRAMD1A RBM15B ARHGAP30 BCO1
METTL25B UCK2 XPO6 GYG2 RPL7A KPNA4 ANKRD11 RBBP8 ALKAL2 RARG DCPH1 ANKAR DNASE1L2 TAS2R1 CC2D2B TPH2 CRYBA1 SLC1A3 HAS2 CLK4 ATP8B3 ZHX3 GON4L ZNF613 RELL1
AKAP8L FZD2 PEX10 CRABP2 RPL27 RNF144A FAT3 USP15 GCLM AP1S1 NCAN GLO1 TMOD2 ZNF830 EBF1 SS18 DRC3 TREML4 SIX2 TEX53 ITGAL ANGEL2 NTHL1 ADORA2B SEPTIN6
ACBD4 TRIAP1 EHHADH ACAT1 RRAGD L3MBTL2 POLR2E LCE2A LRP5L HSF4 TESK2 SYT1 NPM1 TBC1D19 MINAR1 CLDN2 BTN2A1 RNF19B UEVLD SYNGR2 CHAT URB2 ZNF467 CYP17A1 HTR5A
ZNF664 PPIB PF4V1 PCDHA6 GATA4 SNAP91 TBC1D9B TROAP SERPINE1 CPPED1 PTPRC ZNF184 GNPNAT1 NID1 DRC12 UBL5 NT5E ASXL3 BAG3 ZSCAN20 APOL6 COA8 B4GALNT2 ZNF773 PLCL2
FLII SPHK2 SCD LITAFD HSPB9 HDDC2 PIAS2 TBPL1 UTP15 NCMAP GPR176 USH1G OPN3 DNAJC24 ABCA7 PTPRN ZDHHC8 GCSAML CHST12 KIFAP3 LRRTM2 SOX9 GBA1 SET GGT5
CFAP68 NFE2L3 MRPS10 TYK2 PLA2G12B AHR ELAVL1 ARHGAP27 LOXL4 TRAV8-6 LAX1 PRMT5 ST6GALNAC1 ALDH1B1 ZW10 GPN3 SORBS1 FBXO15 NWD1 DCAF10 CHMP2A EPB41L3 ZNF165 FCGR3B WIPF1
MINDY2 PPP1R13B FAM241B WFDC10B IGLV5-52 ULBP2 KIF27 PTPRQ SPTSSA CD99 STK32B PEDS1-UBE2V1 EGLN3 RAPGEF4 FOXO3 ZNF556 MAP3K20 CH25H KLHL12 BRDT FRMD5 KLHDC1 SH3BP4 MPP2 MTHFR
HIPK3 CPTP STK38L NAA20 TMEM145 GRIA2 TDRD9 SEMA3E AGBL4 CHST3 H2AC20 RRAGA PLEKHA7 C3orf49 LAMB2 ATP6AP1L PDE12 MORC1 PGM1 ZBTB43 THAP3 ATN1 AZGP1 RTN2 KCNK9
CYBC1 SLC2A7 CNOT8 TAFA2 INHBC PLXNB3 KDM5B SLC25A43 SERPIND1 RPS27L IQCF5 PLEKHA8 MYBPC2 C2orf15 LRRC17 ZIC1 TBCB LIPT1 ENTPD6 IGLJ5 SVIP PREX1 TFB2M LPGAT1 SNRPD1
RBPMS MCOLN2 RIMS4 DARS2 IL10RA TMC5 ETV6 RMDN1 PCDHB11 ZNF385B CAMP DSG3 KIAA1958 CCDC192 GFUS SLC71A1 PNPLA8 MYLIP TAOK2 SECISBP2 SCCPDH WBP2NL FAM162A SPATA7 CMYA5
EML6 E2F6 LIN7C ACTR2 RSU1 WDR12 B3GALNT1 HMBS CAMTA1 ZNF17 TUBGCP6 SNORC TRIP13 BSDC1 EFNA2 BCS1L NHSL3 IRS1 TFAP2E THOC2 TPPP ELAC2 KCNK17 TDH TMEM190
CEP97 GLRX2 TRAF7 TIMM22 ERFL BUD23 CRIP1 SFTPC RCN3 AHCYL2 MT-CYB SYCP3 UNC79 CHRNA3 SYT12 RC3H2 FBL CZIB PXK PPP1R16B LRIG1 NDEL1 RARS1 AIDA IDH3B
SH2B3 MLLT3 FBLN2 EPB41L2 TTC24 PA2G4 SEL1L3 MAF1 DCST2 LCN10 CALCOCO2 GLRA2 RAPGEF1 FAM78A FAM151B CENPI RTCB ITPA MGLL PACRG FBXO6 GMNN STK16 MYCBPAP KREMEN1
CNTN4 HAGHL RPL21 TRPM3 CLGN ORC3 ANKRD44 ADCY8 NEDD4 SCAP ERO1B B9D2 MBOAT1 PIK3C2B WASF3 MANF LAMTOR3 PLEKHD1 CNTFR CHD2 CAMKK2 CFAP263 ZNF85 UNC5C BNC2
RGS7 POLR3C CCDC33 PLPP6 ATP6V0E2 DTL IL12RB2 PTPMT1 ESRRA ADAMTSL2 KIF18B NFE2L1 LMOD2 TRPM2 SSNA1 SETD7 TULP1 NRXN3 FGGY RETN ATP5F1D MRPS11 MEOX2 MSANTD3 ADGRG6
ELOC AGK EIF4E3 IL32 DGAT1 TNFRSF8 SPATA17 PNPLA7 KHDC4 HS3ST3B1 PDLIM3 KAT7 OPLAH TRMT2A GLMN PPT1 E2F2 SLCO2B1 YTHDF2 SLU7 CCND2 SEC63 PCSK1 SAP18 CARD19
MRPS16 RILPL1 C1orf56 ISL1 RAB26 SLC35F4 PADI4 TACC2 ZFP3 GTPBP8 DZIP3 HEMK1 NFS1 ZNF865 SDHAF3 DCLRE1B DDIT4L RNF111 SERPINB6 HSBP1 BET1L DDX52 DHX8 CACNA1E TPM2
RBM8A GATA5 PDE1B PHLDA1 ZNF319 LPIN3 UBA3 RASGRF2 BAD HMGN4 PHKB BPIFA3 HOXD3 MROH2B FBXO36 PLA2G2F TMEM170A ZKSCAN8 NTPCR KIF11 STAB1 PIH1D2 NOVA1 NDUFA3 SRSF9
KDM2B SLC35B2 AHDC1 PTPN18 DDX31 MIGA1 VPS39 CMTM4 NME8 ZNF544 ADTRP TCAIM GRAMD4 LHX4 DLX4 CHUK TAFA5 IL17D CD37 DOK6 CCDC18 PTPN11 MILR1 WDR46 NOLC1
RIPK2 NXPE3 ZNF37A TMEM61 MT1G RPL37 LARGE2 CDADC1 MAPK8IP3 SEPTIN11 PI3 TNNI3 ELOVL4 CDC7 SIRT7 XPR1 PRRC2A FETUB TLX2 NEUROD2 SSH1 H2AZ1 RAD51AP1 SPTBN1 RAD1
PGAM5 ITGA7 HLA-A MOS METTL4 IER2 EDNRA RUSF1 PDGFD DPAGT1 DEPDC4 TOB2 DPM3 SOX13 ZNF541 EPHA5 OSBPL10 TBC1D4 AP2A2 CYP3A5 DUSP4 TBCA CHLSN SLC13A5 SSTR2
THOC1 ANKS6 MCM4 AZIN1 ZNF529 CCNYL1 UBE2D2 NXT2 ACAD9 UGT1A5 ZFP28 FLOT2 ARHGAP22 TRIM2 ITGA3 LTC4S LY9 PLVAP WDR53 CLEC20A PTCRA BOLA1 TTLL2 PRRG1 ZBED3
ZNF57 PPP2R3B HSD17B8 PHF3 RSPO3 SLC35D2 VSIR ZPBP CAPN12 DDX5 ENO3 ENTPD1 ERAL1 NTSR1 IFT122 VHL UHMK1 SEC14L5 CEP41 PINLYP ECHDC1 NFIA MCMBP FAM149B1 UBE2Q2
ADARB2 H2BC5 ANAPC2 FNDC3A KIF21B AMH EIF4G2 WNT10B SYNCRIP CMKLR1 FADS1 BCAP31 PCDHAC1 PTGDS EXOSC4 TTC32 ZFAND4 ADCYAP1 PRKCE CDK2 SLC12A5 MELK SNRPN LMO4 PIR
ZBTB45 C18orf63 MYCBP APOA5 CCK EIF3J GLA ZNG1C MYL7 ATG2A RRP1B FKSG59 MEX3C NUTF2 PUM1 ZNF300 PCDHB2 SYBU BSND FGF12 ANKRD29 SHROOM3 ZNF599 PRDM11 FBXO16
SDC2 WDR1 CHST1 KRT23 SEC16B METAP1 CLPB GTF2A2 TMEM200B TMEM263 C9 ZRANB3 BBIP1 DYNC1LI1 OTUD7B FAM177A1 ATG4A COL21A1 SH2B1 KRTAP13-4 ASB7 ANKEF1 TDRD6 ZNF250 ZNF155
FAAH2 HPDL NHP2 MRPL24 ADAMTS6 MEF2D GPC6 CAVIN2 CD80 GPR50 SLC2A8 SCFD2 RBMX2 NHLRC4 TRPM4 CHD7 ACOT11 PDE10A MNDA ORMDL3 DCAF8L2 PALM RBBP5 TRMT10A DHRS7B
CACNA2D3 C12orf56 PHF14 ARMS2 GPR146 EMSY DMAC2L RAB33A BCR TSPAN1 TP53INP1 RAB3B H3-4 KCNC2 BUD13 IPO9 HIGD1A AGA RAB11FIP5 XKR4 CCL22 ABHD17A BCORL1 MFAP2 PYGO1
SENP1 ABLIM3 BTC DEMA1 HAX1 GPR85 ADGRG4 EIF2AK1 REG4 FOXA1 PHKA1 ZC3H13 SETD6 TRAV7 DELE1 EEFSEC MATCAP1 PSD2 RGSL1 IL24 MAPK6 OR52E5 CD244 HDAC9 ZNF75D
COL17A1 PPP4R3A NOAZFP KCNIP4 SLC32A1 NGEF AP1S3 ARMCX4 PROSER2 PIGO SFRP2 DMBX1 VLDLR GTF3C4 ARTN CFAP184 SLC4A3 TTC6 NMNAT1 CBX4 SKP1 TMEM53 KNDC1 IFNLR1 TRMT6
CEMIP NDRG2 INTS4 PLCL1 B2M SLC39A3 BCAS3 CFAP53 PLA2G6 NFE2 HMSD ZBTB14 DMAP1 ZNRF2 ERBB2 ANTKMT STX18 KRABD2 LTBP1 ZNF611 NBPF15 DGKZ SNX5 DDX47 MIS12
MYL10 REDIC1 FUT6 ESYT1 BMP7 LHX2 ANO1 PANO1 NRG4 CFAP141 REXO5 JARID2 LAD1 CCL28 SENP6 PLD1 MZF1 COX11 OR12D3 OTOF TTLL6 SMARCAL1 ADO LRFN3 OCA2
PAX6 TMEM196 THY1 TNKS ZNF697 TMEM223 TMCC3 SMPD1 LMAN2L MTFR2 IER5L MYEF2 BCAR3 GATAD1 H2BC21 SLC19A3 ZNF235 RBM23 PBDC1 PSPC1 OLFML3 SGSM2 PPP6R3 KTI12 RRAGB
RAI14 DAPK1 KLRG1 ATP6V0A1 MCM3 PPIL4 SLC23A2 DHRS1 LAMB3 PLD5 TOMM20L PRLR TIMM21 RAF1 GSDME FECH RGS17 HELZ HSBP1L1 DDTL TDRP FAM209A SFRP4 CD101 WRNIP1
HTR1D NCOA2 LARS2 SCAND1 EPHB4 POLR2J MMP28 TUBA1B HRAS PINX1 RAP1GAP2 H2AZ2 HS3ST5 AKAP3 HNRNPU TGM2 PRR23A TSNAXIP1 NUDT6 POLG CAPZB TXNRD3 ZNF518A FAM219B NEUROD4
PDLIM1 CNIH2 PGBD4 IRF2 RALGPS2 ZNF584 FARP1 GAS2L1 TRBV6-8 PKMYT1 CHST6 JADE1 BOP1 MICU1 AICDA FLNC RHBDD3 NUDT18 PRCC GCH1 IL1A ARIH1 SCUBE3 EVC RNPEP
PDXDC1 INKA2 MC1R PTGIS REEP2 REPS1 CLEC2L GFRA1 ALDH5A1 PSMD3 CATSPERD HEYL XAB2 MRPS33 STEAP2 FAM174A PDE1A ONECUT1 FBXW8 GJD3 ACP5 SLC24A4 PRADC1 CASKIN1 PSMC3IP
RHPN2 NDUFV2 SCO1 POLR3K LEMD3 ANO8 POR KIAA1217 RFLNB FRAS1 KLF1 FAM237A FBLN5 AEBP1 CORIN CFAP300 GAS2 NEK2 OR6B3 IGSF11 FCRLA PSG7 U2SURP MYO5B NCLN
SLC39A7 MYBL2 IDH2 ZBTB8A UBE2R2 CCDC182 CHST2 CRLF3 LPCAT4 TOMM40 ZGPAT NDUFAF6 NINJ2 COA6 SHC3 TRAV8-1 LTBP4 NUCKS1 RWDD2B PDHA1 DRD2 OSBPL8 PARP2 VOPP1 LHX6
APOM ZNF391 ZNF343 CACNB2 CYP4B1 MYO1F ZSWIM3 HINFP NPEPPS NFKBIE LRRC8B MED29 LAG3 BAX CAAP1 HOMER1 LONP1 ITGB1BP1 ACSL4 GDI1 BMP8B DHODH HES5 KIF12 ZNF503
NUDT9 MRPS5 ECT2 OR2B11 PEX11A LOC100505841 MYO5C M6PR PEX1 CCDC85A NTRK1 CCDC187 GMEB2 CFB POLR1D SLC25A19 HAND2 YAE1 ANKRD63 ENKUR TLR10 USF3 FAM131A ZCCHC10 ZC2HC1A
KLHL27 SLC7A3 LIAS SEC24A DYRK3 ORC5 MPHOSPH8 GTF3C6 CASKIN2 OXSR1 CEP78 RCHY1 ARHGEF39 TAF4 CHURC1 EXD3 CASP4 HSPA13 ERCC6 TMED7 DHRS11 MACROD2 NIBAN3 IGFL4 KNL1
FIP1L1 PCYT1A ELAVL3 DNAJC16 ALDH1L1 LTA4H ZFP36L1 RNF149 GNL3L KITLG NOP58 PEX26 RBMS1 TRABD VSTM4 THOP1 RP2 HSPA2 IL20RA SDCCAG8 KRT15 HARS2 MTO1 KAT5 PRAG1
SRFBP1 CCDC120 NDUFAF3 RELA KNSTRN CDC27 DHX32 SLC30A9 SRSF2 VPS28 TRIM29 GDF5-AS1 MUC19 ZNF114 TRAPPC1 GALK2 AJUBA GSDMB TRBV15 TFB1M SMC4 RBM27 SPPL3 MARCOL MPIG6B
KIF22 FAM161B PDYN NKX6-1 DMRTA1 SEC31A SOWAHB ITGB1 ZNF710 COX6A2 IGLV2-23 PML OC90 BARX1 ATRIP ISL2 PDE6D TMEM216 MMRN2 ZNF488 PRAC1 F5 PRDX4 PEX12 POLRMT
DDX21 SDHD ADH4 PON1 TNFRSF11A ABCG2 PLEKHA4 CD96 ARPC4-TTLL3 TIMELESS NEIL3 SORL1 NDUFB7 MECOM ELP5 NLRP8 ZNF805 MAN2B2 FBXO48 BRMS1 ATP6V0C TMEM127 CFAP47 ARHGAP4 KLRC4-KLRK1
RPS12 HTR3A CPT2 POFUT2 VWA5B2 SEPTIN4 SGK1 MICALL1 SFMBT1 ABHD15 ADGRL1 SREBF1 HDAC7 EIF4E2 CDK1 RIPOR2 GAL3ST2 CLN5 UGP2 SMAD4 WIZ GDAP2 MICOS10 ADGRB1 TMPRSS4
MORN1 CYP51A1 PRR15L DIAPH2 FBXO25 CREB3L1 MAPK4 CBR4 FOXO1 UBE2Z NUCLEOLIN SREK1IP1 ARL6IP6 CRHR2 ADAMTS20 DDX42 CRPPA CXCL16 DMXL1 ETF1 SSH2 RELB RNF14 KLF5 C11orf65
SMIM13 ZSWIM9 AGO4 STAB2 GDF7 ZMAT5 SLPI CCT3 NSD2 ALOX15 BACH2 GDF5 RGS7BP MED23 CCDC69 PPA1 NFKBIA CBLN3 PLCD1 HNMT CEP85 USHBP1 MAGED2 SLC7A7 ITPKA
TRAPPC10 ZNF878 PTGER3 SPMIP10 SF3A2 MRPL32 TAP1 KRT26 NSRP1 CXCL6 TEX35 DIS3 NUP50 ZDHHC17 EIF1AY POMZP3 FOXO6 SSU72 PACC1 NLRX1 TOMM70 SLC52A3 HS3ST3A1 HNRNPLL OXT
AKR7L ATP1B2 DNAI1 GNMT TMEM71 GTF2I FOXRED1 THSD4 PAN2 INTS15 MXRA8 BPIFB1 NRGN FGF22 C6orf136 BRAP PDIA2 PTPRJ BAZ2A SCAI CCDC178 EXOC1 PPIL6 TMEM129 CLEC1A
LAMP2 UBXN2A KLHL2 TJP3 DIP2C HERPUD1 ZIC4 GDAP1 CACFD1 MCM3AP LSM12 GGCX BCL6B RCAN1 BLOC1S2 CA12 ZNF644 FCER1G C11orf86 CHURC1-FNTB SLC8A1 SHPRH MGAT4D ZNF143 CHKB
DCAF5 IL10RB DCDC2C C17orf100 SLC6A17 AMD1 MAP2K7 TXNDC17 FGFR1 AHCTF1 MIF TRAPPC14 CA2 RRP7A ZAR1L GCK USP40 MAPKAPK2 TNXB BRI3BP NOL6 TMOD1 PLCE1 ZNF320 PARVA
NAPG DNMT3A MRPL58 NACA2 TUBA8 TMEM47 ALG10 FAM162B KTN1 STK32C GSTA2 FAM76B TCP11 RBM12 ADGB SLC25A40 MPST GTF2E2 FMR1 AKAP17A ZNF414 CLDN10 EEF2 SP7 ACTR6
UTY EVI2B ECI2 CHAMP1 ANKRD49 P2RY8 GUCA1B MECP2 YES1 NEK4 ALOX12B ALKBH7 MLEC KCNG1 YME1L1 LFNG IGSF8 TAF2 LRRC61 TOB1 ZFAND3 SEMA3D SCNN1G TRIP6 SLC30A4
DDX60 PLAGL2 NEK11 SCAF4 NIPSNAP3B CPLANE1 MROH6 BTRC UQCR11 RBM25 MOAP1 NUDT13 SMYD5 CFAP251 ABCD1 SLC43A3 VWA3A DUSP7 TSSK3 DBF4 TRAV1-2 ICMT CEP20 RPEL1 GNG10
PLK3 LMBRD2 PLAA FBXW12 FRMD6 MBOAT2 POLR2H GCNT3 CAMK2N1 SARNP TOGARAM1 CLCN2 TNNT3 MPZ CRLS1 FTCDNL1 TIMP3 RAD51AP2 AP3B1 PTPRU TRAV40 HEATR1 MAPT C9orf85 TWIST1
COMTD1 SLC22A14 FUOM LGR4 ZNF709 SP1 BMP6 C5orf52 PDPR VIT CHPF2 MAGOH EBLN1 MYO9A SLC25A23 ARHGAP33 DDX17 MORF4L2 TERF1 EIF4EBP3 DYSF SPAG8 PSMB8 FRA10AC1 MYO1H
DDX46 KMT5C CAMK2D XCL1 ATF3 H2BC18 KIAA1549 AK4 ARL14 PRR29 EXOG AK1 NUP214 PIGW HEPHL1 PTBP3 CFAP91 PHF6 MARF1 PAX7 CDC42EP3 GGN FES ARMC5 SHPK
REEP4 SNAP23 HTR3D E2F1 CCDC196 FGL1 EXOSC5 IL2RG PPP1R10 ATP5PF ZDHHC1 ATP6AP2 ALPK2 ZNF274 TAFA3 ADCY4 MATN2 MSMP ANKRD39 EHF HTR1A TOPAZ1 OLAH CTXN2 ARHGAP28
CRHR1 DKKL1 ELMO2 IQCB1 PITX2 SMIM39 INSYN1 YWHAZ BIRC3 STEAP1B PRICKLE4 ING2 SH3GL2 ACO2 EEF2K COX7A2 LIN28B TINF2 TRPC6 EZH2 SEC11C PRKRA PIK3R1 PRR15 NIPAL2
PIK3C3 ERAP1 ATF7 MTPN SPINK5 ATXN2 IRF9 NIT2 FHL2 C1QTNF9B ZNF346 LGR5 ZNF35 PCDHGA12 C8orf33 RAB6A SWT1 TCEAL8 PUS7L DSCAML1 RPS6KA5 ARPIN MTRNR2L8 LVRN PCNX1
TMA7 CLDN34 DDIT3 RBFOX2 ARC CRYZL1 CLU JAK3 DPP9 KRTAP23-1 TBCC UTP3 BARX2 PECAM1 PSMD1 CRTAC1 CAMSAP1 CBX6 CDKL4 ASPSCR1 PPP1R1C PLCH1 GLMP CT62 C1orf210
ZWILCH DNAAF6 SLC41A2 TWSG1 LOC102724159 PROZ ARL5A CLEC4D UBP1 PNISR POGLUT3 UBXN7 ADAM30 SH2D2A TLE6 SSX5 PIP4K2C RAD51D LYPD3 ZNF202 C3orf62 WDR47 CD300LG ARID3A SLC2A6
TMED5 SELL KRABD4 HUS1 TRUB2 RGS14 DIPK2A EFTUD2 PMEL SLC2A4RG DCAKD ILKAP STARD7 BPIFA2 L3HYPDH ASB13 TM4SF4 CCL19 MBD3L1 CHMP5 IL12B NUP35 KCND2 LYVE1 RNF212
TMEM101 ARHGEF10 NMRK1 NUP205 DPH7 CD33 PPARGC1B KLLN UTP23 FTO CPLX1 TEX14 SLCO3A1 SNX18 NPTX2 CHST13 WEE1 MTCH2 ZNF213 RIBC1 GALC DHDDS NXF1 BTN3A1 SERINC3
NMD3 CYB5B CCNDBP1 GHRL LRRTM4 IFITM2 C3orf38 NMBR SLC26A6 NRSN2 MAP3K14 GIMD1 STC1 KHSRP XIAP BOD1 TMSB4X ETS1 VPS26B KCNN4 PHLDA2 TRBV5-7 TMEM65 RPL41 ANKRD13B
TPM4 HADHA TLR1 HLX NEURL4 KLF17 RWDD3 WASHC5 SMYD4 ARHGEF17 TRIM34 SLC36A3 CPT1C SLC16A13 HTD2 CPM SFMBT2 KAT2A TMEM82 KLK10 SPINT2 GALNT15 ZP3 TOP3A QSOX1
RTL8B IRGC GNG2 FAM234A ACOT2 EYA1 DNAJC1 ANKRD6 RPS6KB1 HYDIN TSPAN10 WFDC3 NAGA BTG3 ITGA10 AJM1 CTIF OGDH TPST1 TOP1MT TMC3 MTMR9 INA ZNF609 MEAF6
ZNF658 PIGV MISP3 PIK3CA XPNPEP1 STRA6 ARHGEF18 FOXJ2 LY86 RUMY2 CIC COQ8A ADAMTS16 CHMP3 PCDHB10 TRIM38 TUBB4B GPCPD1 HDGFL2 RBM33 RCBTB1 LITAF DAPK2 ECE1 WDR13
SCGB1D2 C16orf95 SLC10A3 RFX7 FAM89B ABI1 GRSF1 PPP2R2B MRPS17 KIF20A MT-ND6 TMEM158 B3GAT3 THEM6 FOXL2 KCNMB3 ALG2 IQSEC1 MFAP4 SPPL2A SETD4 CFAP69 ZNF675 MAB21L4 INTS12
ROCK2 NOMO3 ZNF74 ALDH3A2 MYL6B SPART CEP15 ARHGAP40 ZBTB8B ABCG1 MTNR1A C1orf198 TMEM39A TMEM203 TAB3 SLC17A7 PDE4C TAF5 NPNT ADAMTS18 ZSCAN29 PDE9A KAT6B ZNF749 IFI27L1
RARB TFAP2C C10orf53 RANBP3 PITX1 BRSK2 KLHL26 RAD51 ZNF740 APOBEC4 NDST1 DENND3 COQ4 DDA1 PDCL SEC22A RNF103 IFITM1 PNN HSDL1 IRF5 SRSF4 ZNF598 INTS6L WNT7A
EIF1AD BTN3A3 PPIG FCRL3 GLOD5 LOC440313 C11orf21 ATF6 NAT16 UPF3A ART3 BYSL HEATR5B CLASP1 PLEK DEF8 METRNL ACSBG2 WBP11 UNC13A GADD45A APLP1 INMT GCDH LIX1L
ELMOD3 TSPO2 SIRT5 TPRG1L PLXDC1 TMF1 ANKRD2 PSMD10 EZH1 RPS4Y1 TMUB2 SERPINB7 CT55 SOCS5 FXR1 S100P CD83 PPRC1 DMRT3 TRAF2 TNRC6C WDR6 H2AC7 CFAP90 GNG11
ZNF283 FCAR SULF2 PSD4 NFYC TSC2 PLD3 SRC LPIN2 HRH3 CRISPLD1 ZNF266 FBXO17 PPM1G PPP5D1P KRT10 TIGAR POLM ADIPOQ LRFN2 P3H4 PSKH1 KCNJ4 PHF7 HOXA1
LY6G5C SCML1 OTUD3 BTBD3 SOWAHD RNF6 ARL6IP4 IL13RA1 KCNC1 EPHB3 ZNF223 SYNPO2L PAWR CALCR ZNF286A TTLL5 ATP1B1 TAF1C ATP6V1B1 PCDHGA6 ACADSB CFAP298 ALG10B PHB1 LASP1
NARS2 SPAG17 CALM1 TCTN1 CCNA1 LZTR1 TANC2 LRCH4 DDX27 CKS2 CRY2 KIAA1586 VPS33A DNASE1L1 CRYGN GDAP1L1 YPEL5 DRG1 LAMTOR2 GIGYF2 SMIM26 C3orf70 STAT5B GPR157 EVI2A
SH3GLB1 ECT2L CASP1 HIPK1 IL6R CEACAM19 RPS19BP1 ZSCAN25 CUEDC2 ANKRD53 LCLAT1 YY1AP1 P2RY4 SKIL PAPLN AUTS2 UBE2S CDC42EP1 AMZ1 XKR8 UBE2D4 PRDX6 RIMS2 ENTPD7 CNOT3
KRT36 GMIP OXTR COMMD2 HIVEP2 SYT3 RHBDD2 ZNF583 ZNF14 PCBP1 SERPINA3 SLC27A2 SOX6 CLK2 MTRES1 ATXN7L2 NRL MFSD8 SCP2 BID SLC14A2 SEMA6C MAML3 KCNH2 MLX
CUTA TATDN1 ABCA13 ZFC3H1 PDE4D SRRM3 TGFBR1 RPL23 AMDHD1 CXXC4 MTHFSD PARD3B HNF4G USP4 ORAI1 RABEPK ODAD4 ADGRE5 ERV3-1 EIF2B3 CSDE1 C20orf173 STK10 SGTB NCAPD2
SAMD3 CDC37 PBXIP1 RAB35 ESYT3 TMC2 MT-ND2 RHOU F2 BRD8 RALB HAL SMTNL2 GBP5 VTCN1 GNPTAB POLR2I MAP3K7 MROH5 FOXG1 NGRN OGFOD1 ARL8A LTB4R2 RALBP1
ZNF677 VAT1L EML4 DIS3L2 ABCC10 ANG CHCT1 B9D1 RABGAP1 CPEB1 EOGT FASTK SACM1L MAP7D1 DCTN5 GPR107 PNPLA4 SETBP1 PHIP SH2D4A ZNF575 SLC35E3 AIP CLEC5A PHACTR1
SLC2A3 SEMA4D CCDC157 PBRM1 MRPL38 TXNL4B RAET1L ST6GALNAC2 PTGER2 PCDHA5 DLST SLC1A7 SMIM22 ENTREP1 GNA14 NPAS1 MS4A13 DLC1 CCL24 MIER3 CARD14 FLOT1 AP3B2 ZMPSTE24 EIF3A
MRPL40 ATAD3A MICAL2 GSTCD HCN3 NT5DC4 EHD3 ATG16L2 PPP2R5E FAT4 TSLIG1 SH3BGR VWCE KCNK13 EDN1 MORN5 ZSCAN5A RADIL PPP1R37 SMAD5 CXCL5 PRR5 BUB1 GPD1L ADRB3
PPFIA3 STK17B RIPK1 CCDC117 TRAV29DV5 GPR63 TRIM61 MTX2 INTS9 TMEM11 CFAP46 TRIM47 CREB3L3 C11orf96 BFSP2 TUNAR COQ2 TNNI2 RMC1 SEC23B ING5 RNF212B LYL1 POLD4 DNAJC12
TXN2 HAPLN2 AKR1C1 GARS1 MARCHF3 DCHS2 HEMGN ZFYVE21 UPF1 PHYKPL ABHD10 APPL2 EIF2B5 ZFP64 MOK SSMEM1 ASXL2 PKNOX1 ZNF433 KCNA6 POLR2L UBE2H NTN3 SMIM10L2B ABCB9
CYTH4 SESN2 UBL7 CLDN15 MOV10L1 HOXC13 MYO10 SSPOP GYG1 SAT2 SNAP29 KCTD20 MYBL1 ASAP2 AURKA MICU2 PRRT3 NOL11 WRAP53 TKFC PASK DENND10 WAC MMEL1 NDC80
OTUD7A TMEM51 CD164 ARFIP1 CDKN1B NOP9 PLP1 GPAT3 LIF FBF1 JAZF1 PSMF1 HIC1 KPNA3 EEF1AKMT3 SLC29A1 THG1L LRRC70 SELENON MAPK8IP2 LIFR PARP16 FAM110B TNK1 ASCL1
IP6K2 GPR141 NKPD1 CLN6 ANKRD24 RSPH4A AGPAT5 IQANK1 DICER1 HAO2 HES6 SMOC2 LAIR1 DRC10 ZNF510 CEACAM3 FUS TPK1 CASP5 VNN2 INO80B UBN2 DUS1L CFAP45 MGME1
DDX25 MTFR1L OPA1 IGLV4-3 SEC13 CLEC4E CDH11 NECAP1 SLC38A12 CMPK2 TSPAN33 NAA40 DPY19L4 ASL RPL36A HMGB2 AKAP19 PRKCSH KNTC1 DDOST TNS1 KIF1C KRTAP10-9 NCBP2L C20orf203
NR6A1 DNAH7 MEDAG PALD1 SCG2 PEA15 PLGRKT SLC35B4 PNCK SH3RF1 GFER TMCC1 TLCD4 NDUFA12 LAYN COL11A2 SSR3 KCNJ6 FAM124A TRAPPC5 HOXA3 SAMM50 WWP2 CEP295 HEATR5A
FOXR1 GSDMA STRN3 CBX5 AFTPH CX3CL1 LOC441493 MRPL35 RPL30 ST3GAL5 POLD1 SAP30L DPM1 HAUS1 SEC11A ZNF207 GDPD2 IL17RA NUDT10 BAIAP2L1 ZNF254 HSPA12A S100Z SUSD1 ATAD2
RFTN1 NR1I2 PRELP ALYREF ACYP2 BICRA CHGB MYO1E THBS2 PPP1R13L ZFP82 PCSK4 INTS5 ATRAID ETNPPL ATIC TRAV13-2 TPBG MBD6 RCAN2 CAP2 IGLV1-36 CREB3 INIP MARCHF10
SSR2 CCDC83 SIPA1L2 IZUMO4 STIL HDLBP F3 MED11 PAK1 LHFPL5 SLFN5 NPIPB8 RAD21L1 S100A9 TRAJ34 PRSS36 RCVRN PCDHB16 FCN2 ST6GALNAC3 BEST3 RPRD1B PACSIN3 RSPH14 SLC22A31
MEOX1 ASPA SBF1 ZBTB48 PRDX5 GLOD4 MTMR1 RPL13A TMEM63C GPANK1 LRRC3C CXorf66 POP4 PLA2G4D PCDH19 LMF2 SHTN1 TAS2R38 CBFB GARNL3 HCRTR1 ZNF670 NDNF RTN4R B4GALT5
ZNF263 MTDH DBF4B LRTOMT PAPSS2 MPPE1 MCCC2 POU3F3 MSMO1 SLC35B3 CHRNA1 CLEC4F ANKRD42 QARS1 ADCY3 UNC80 XKR9 SNX25 PAX8 LMO1 TLDC2 AGTR1 UBTD2 PNMA2 MAP3K10
ABT1 DAD1 ZDHHC3 RNF223 BICD2 ARHGEF26 DLGAP5 SPMIP9 FOXB1 CALHM5 NUP42 RP9 C2orf68 CYYR1 KLHL10 CDK11B RTP2 MPHOSPH6 PKD2 IGF1 GORASP2 NATD1 ZNF549 MCU SLC26A2
MTMR14 ERBIN PTTG1 PAX9 ANAPC4 VSIG8 GRIA4 NEIL1 SPAG9 FERD3L HERC3 GABRB1 RHOA COL5A3 MYO9B SREK1 NXPH3 HNRNPD CAPN3 ATP8B1 CSNK1G1 TSPAN18 ZPBP2 RUSC1 OTULIN
SLC38A10 PANX3 MED13L MITF GUCA2A ARHGAP21 TSNARE1 ZFP42 PRKCQ NDC1 PPP5C OSGIN1 STPG2 CAVIN1 ZNF226 TRPV3 YKT6 MYRF EDEM1 NDUFB4 KDM4D RAI1 ZNF791 CHTOP CCL13
WBP1L TREM1 MOSPD1 CCDC170 SSBP1 SMARCC1 PSENEN ESF1 HGH1 SLC9A4 TTC9 MRTO4 SLAIN2 TSG101 ELOVL5 CST2 CACNG3 NSD1 FIGNL2 RASEF IGLC1 TOE1 ZNF502 CLSPN SLC25A20
ARMC9 ARPC5 ASH1L A2M RBBP7 GPR160 FBXO41 CFAP161 OS9 DNAI3 SMDT1 UGGT1 CARD16 ZNF112 LCOR METTL3 L1TD1 RNF151 TPT1 IRAK4 SCN5A IGF2R C19orf33 TRBV7-3 LRWD1
STAM2 CCDC186 ZNF185 CHFR ENOSF1 RPGRIP1L IL5 IL17RE C17orf78 KCNQ5 RPL26 SMIM10L2A TCERG1L COMMD1 IFITM5 ASCC3 ZSWIM8 MTHFD2 RUMY1 SEC31B GARRE1 UNC13D POC1A MFSD12 C1orf167
SUDS3 TRBV20-1 RERG PUS3 ZSCAN10 PDZD2 HCFC2 AVP C12orf43 CCNG1 RFPL3 POPDC3 CNTROB ZMYM5 WDR93 COX6B1 ARHGAP44 DNER POMT1 RDH5 HYCC2 PRKCH LYLDT1 PPARD TTI2
SLC26A4 ZFYVE16 BCL2L13 KIF7 FERMT3 CACNG6 THRA TMEM135 NIF3L1 ZBED8L NPHS1 SMIM5 AP5Z1 REN ZNF182 DRAP1 JMY RPSA ITLN1 VPS26A SYNPR TMEM132D ARHGAP31 F11 KRABD5
SRARP PLA2G7 DERPC CNTD1 LRIG2 LYRM4 CYLD GSDMD CLTA NPHS2 CTC1 SLC22A3 MCL1 ALKBH2 ZNF561 LSM14A ITPR3 SHCBP1 MAP3K1 GRHL2 ASB4 FRRS1 ZNF507 ZNF316 RBPJL
C11orf71 INSL6 TCOF1 APH1A PCSK2 TNNI3K RPL36 GFI1 POLR2J2 CD207 C8orf76 AMPD2 OBSCN ATXN7L3B LMNTD1 AP1M2 CASTOR1 SQLE EEF1D CFAP157 GFPT2 SUGP2 RASSF1 SNW1 GXYLT1
PLEKHA1 TMED10 MIDEAS KRT80 ATP2A3 PRKAB1 P2RY10 TBC1D16 TRAPPC2B NDUFS5 MYF5 DNAJB4 CNTNAP5 PTGR2 ADGRL4 RBL1 CLUL1 ALG3 SMG1 OSR1 PMIS2 C15orf62 SLC4A1 SETD1A IFNL1
COPS2 TBL1XR1 EFNA1 C19orf48P BBS2 NRDE2 EI24 ZNF45 TPD52 ADRA2C GTF2H5 HASPIN SNX21 HBP1 OXSM CDH6 C3orf22 PIGY KRT72 DDX24 C1GALT1C1L TMEM212 ZNF799 TRAV13-1 H1-3
MICU3 CRACR2B HPS6 RAB11FIP2 RDH8 UFL1 CENPB OSBP2 KHNYN TERF2 SLC27A4 NEBL KRT5 PALLD RTF1 POFUT3 TM4SF19 ERF PRR12 GJA8 GATA2 MARCHF11 LRP8 STAT1 ATP1B3
MST1R TCEANC2 CTAGE1 LINC03042 DXO CS UQCC4 PCDHGA11 EDC3 PFKFB4 KCTD15 NSMCE2 ARID3B ISM1 SLC46A1 CTSV BLK FAH HDAC1 LYSMD2 NET1 KCND1 EPHX1 TSHZ3 FGF14
CD81 GADD45B SUSD3 TCERG1 SV2B MAPK7 TP73 HSD11B1L GPHRA ADGRF3 BCL2 MEX3A REC114 CPLX3 SPATS2L GLB1L3 AKAP5 HHLA2 C3 ZSCAN26 GADD45G UBAC2 CFAP100 SHISA7 BRME1
ARGLU1 MRPL16 IFIT2 ARHGAP35 FAM178B SCHIP1 CDK8 ZNF688 MTRF1L EIF3F RAB40A SELENBP1 RITA1 CCN1 UBXN2B STK26 GINS3 INPP5F PSMD14 C19orf25 PKP3 IDH1 PAOX TMEM42 PCDH15
NTM C10orf55 ATXN1 SHISA4 USB1 CLIP2 PRDM13 FBXL4 RPLP0 ICAM2 ASTE1 PPIL3 FERRY3 CYB5D2 FOXL2NB CTTN ECSIT RPF2 CLPTM1 TASL KCNK2 ETFBKMT C14orf132 CHD9 HCCS
CRTAM INSRR GRIPAP1 NHERF2 CDS1 SCYL2 OTOP2 TMEM256-PLSCR3 C9orf50 DRC4 RPS5 PLCD4 NACC1 IDH3A UBR2 PCDHGA4 TECPR1 NDUFAF7 APOLD1 MCF2L2 BOD1L1 WT1 UNC5A UBASH3B ATP6V1G1
CIP2A CYB5R3 LURAP1L IQGAP1 PCMTD1 EFHD1 YDJC PTPRM RPS6KL1 TMEM221 RNF40 ANXA11 TRDV3 HIRA EIF3G NAV1 WDR31 PLA2G4F AMPD3 SCNN1A ENKD1 ELAC1 NPHP3 ETFDH UPP1
CES5A FMO5 PLEKHA3 ABHD1 PANK2 CREB3L4 MVD BIVM PAK6 KLHDC3 TEPSIN LCE1D DKFZp434P228 BRWD1 NNT CCDC47 GRID2 AP1B1 SIRPA NUP107 HNRNPK DOHH BCL2L11 GSX2 SOCS6
ELOVL1 RAN EDNRB ELMO3 XYLT2 FAM217A RPRD1A TMED8 DCAF8 PLBD2 TEX26 NOG SIGLEC10 MGAT5 PARP9 KRTAP4-2 RABAC1 ZNF83 ACOX3 IGSF1 GRB10 ADRA1D PPARGC1A KANK4 RASGRP1
ZIC2 INKA1 CEACAM21 RAP2B PIPOX PLEKHB1 WIPI2 TRIM13 ATP13A1 PTOV1 MS4A15 MTLN PARG NDST2 LURAP1 ITGB7 GNAS KALRN VAMP3 ANKH INPP5A MED16 GADL1 MOSMO PPIE
UCN3 PIH1D1 SMIM36 DR1 GTPBP3 SAMD10 CDHR3 CHMP4A PIP5K1A KANSL2 COL6A5 TSPAN4 FKBP2 SHISA9 KCNH7 NXN ZNF587 EPHA6 PPM1N CC2D2A ZBTB2 ENPP5 ZFTRAF1 TNIP1 SURF4
ARSG MATN1 KRTAP10-2 RBP2 TBC1D22A EIF4ENIF1 ZNF691 ZNF304 WDR44 ADK MED21 MC5R AATF ADGRE2 LRRD1 EML5 KLF2 ZNF180 GTF2B PES1 BCL2L14 TP53 LRRC27 RASGRP3 RIN3
